Relations of Homo sapiens LARGE2 in curated interaction databases, through Pathway Commons

LARGE2 interacts with ADGRE4P (BioGRID) [PMID 33961781]; B4GAT1 (IntAct/DIP/BioGRID) [PMID 19587235, 28514442]; BAGE2 (BioGRID) [PMID 33961781]; BTNL2 (BioGRID) [PMID 33961781]; CANX (BioGRID) [PMID 35271311]; CCL3 (BioGRID) [PMID 33961781]; CEACAM8 (BioGRID) [PMID 33961781]; CFC1 (BioGRID) [PMID 33961781]; CLEC12B (BioGRID) [PMID 33961781]; CLEC2B (BioGRID) [PMID 33961781]; CLEC2D (IntAct/BioGRID) [PMID 28514442]; CST9L (BioGRID) [PMID 33961781]; DKKL1 (IntAct/BioGRID) [PMID 28514442, 33961781]; EPDR1 (BioGRID) [PMID 33961781]; FRMD3 (IntAct/BioGRID) [PMID 28514442]; GAA (BioGRID) [PMID 33961781]; GALNT10 (BioGRID) [PMID 33961781]; GPIHBP1 (BioGRID) [PMID 33961781]; HLA-DQA1 (BioGRID) [PMID 33961781]; HLA-G (BioGRID) [PMID 33961781]; HSPA5 (BioGRID) [PMID 33961781]; HYOU1 (BioGRID) [PMID 33961781]; IDS (BioGRID) [PMID 33961781]; IFNE (IntAct/BioGRID) [PMID 28514442]; IGFL3 (BioGRID) [PMID 33961781].
LARGE2 interacts with IL17RC (IntAct/BioGRID) [PMID 28514442]; KLRC1 (BioGRID) [PMID 33961781]; LLCFC1 (BioGRID) [PMID 33961781]; LRRN2 (IntAct/BioGRID) [PMID 28514442]; LYZL1 (BioGRID) [PMID 33961781]; MGAT4C (IntAct/BioGRID) [PMID 28514442, 33961781]; MPPE1 (IntAct/BioGRID) [PMID 28514442, 33961781]; NRG1 (IntAct/BioGRID) [PMID 26186194, 28514442, 33961781]; ODAPH (IntAct/BioGRID) [PMID 28514442]; PDGFRA (BioGRID) [PMID 33961781]; PLAUR (IntAct/BioGRID) [PMID 26186194, 28514442, 33961781]; PSCA (BioGRID) [PMID 33961781]; RLN1 (BioGRID) [PMID 33961781]; SCGB1D4 (IntAct/BioGRID) [PMID 28514442]; SCGB2A1 (BioGRID) [PMID 33961781]; SCGB2A2 (IntAct/BioGRID) [PMID 28514442, 33961781]; SDF2L1 (BioGRID) [PMID 33961781]; SFTPC (BioGRID) [PMID 33961781]; ST8SIA4 (IntAct/BioGRID) [PMID 28514442]; TAFAZZIN (IntAct/BioGRID) [PMID 26186194, 28514442, 33961781]; TCTN2 (IntAct/BioGRID) [PMID 28514442]; TGOLN2 (BioGRID) [PMID 35696571]; TMEM25 (IntAct/BioGRID) [PMID 26186194, 28514442].